GO term: alanine-tRNA ligase activity
Species: Candida tropicalis MYA-3404
Database: Gene Ontology annotations
Description: Catalysis of the reaction: ATP + L-alanine + tRNA(Ala) = AMP + diphosphate + L-alanyl-tRNA(Ala).
Identifier: GO:0004813
Synonyms: alanyl-tRNA synthetase activity
Parent terms: is a aminoacyl-tRNA ligase activity
Aspect: molecular function
Evidence codes: IEA electronic annotation

Genes annotated directly (2):
- ALA1 (alanine--tRNA ligase): enables, IEA
- CTRG_03507 (putative alanine--tRNA ligase): enables, IEA
